GO term: regulation of neurofibrillary tangle assembly
Species: Bos taurus
Database: Gene Ontology annotations
Description: Any process that modulates the frequency, rate or extent of neurofibrillary tangle assembly.
Identifier: GO:1902996
Synonyms: regulation of neurofibrillary tangle formation
Parent terms: is a regulation of inclusion body assembly
Regulates: regulates neurofibrillary tangle assembly
Child terms with annotated genes: negative regulation of neurofibrillary tangle assembly (1)
Aspect: biological process
Evidence codes: IEA electronic annotation

Genes annotated directly (1):
- DYRK1A (dual specificity tyrosine phosphorylation regulated kinase 1A): involved in, IEA

Further genes annotated to more specific terms (1):
- SORL1 (sortilin related receptor 1)
